Gene list: MP:0001728 failure of embryo implantation
Species: Mus musculus
Database: Enrichr library MGI Mammalian Phenotype 2017
Set type: genes associated with a phenotype

Genes (23):
- Prl (prolactin)
- Smarcb1 (SWI/SNF related BAF chromatin remodeling complex subunit B1)
- Vezt (vezatin, adherens junctions transmembrane protein)
- Esr1 (estrogen receptor 1 (alpha))
- Hormad1 (HORMA domain containing 1)
- Psmc3 (proteasome (prosome, macropain) 26S subunit, ATPase 3)
- Pcyt1a (phosphate cytidylyltransferase 1, choline, alpha isoform)
- Zfp830 (zinc finger protein 830)
- Ddr1 (discoidin domain receptor family, member 1)
- Bmal1 (basic helix-loop-helix ARNT like 1)
- Eomes (eomesodermin)
- B3galnt1 (UDP-GalNAc:betaGlcNAc beta 1,3-galactosaminyltransferase, polypeptide 1)
- Cdc73 (cell division cycle 73, Paf1/RNA polymerase II complex component)
- Kif11 (kinesin family member 11)
- Ptgs2 (prostaglandin-endoperoxide synthase 2)
- Il6st (interleukin 6 signal transducer)
- Brk1 (BRICK1, SCAR/WAVE actin-nucleating complex subunit)
- Klf5 (Kruppel-like transcription factor 5)
- Psmc4 (proteasome (prosome, macropain) 26S subunit, ATPase, 4)
- Lif (leukemia inhibitory factor)
- Hmx3 (H6 homeobox 3)
- Tyrobp (TYRO protein tyrosine kinase binding protein)
- Fzd4 (frizzled class receptor 4)
